# epidermis morphogenesis

Organism: Mus musculus
Source: Gene Ontology annotations
Aspect: biological process
Evidence codes: IEA electronic annotation; IMP mutant phenotype; ISO sequence orthology; ISS sequence or structural similarity

The process in which the anatomical structures of the epidermis are generated and organized. The epidermis is the outer epithelial layer of an animal, it may be a single layer that produces an extracellular material (e.g. the cuticle of arthropods) or a complex stratified squamous epithelium, as in the case of many vertebrate species.

Genes annotated directly (10):
- Flg2 (filaggrin family member 2): involved in, ISS; ISO
- Wnt10a (WNT family member 10A): involved in, IEA; ISO
- Plod3 (procollagen-lysine, 2-oxoglutarate 5-dioxygenase 3): acts upstream of or within, IMP PMID:16467571
- Klk14 (kallikrein related-peptidase 14): involved in, ISS; ISO
- Fgfr2 (fibroblast growth factor receptor 2): acts upstream of or within, IMP PMID:14530295
- Tfap2a (transcription factor AP-2, alpha): acts upstream of or within, IMP PMID:16449191
- Klf4 (Kruppel-like transcription factor 4 (gut)): acts upstream of or within, IMP PMID:10431239
- Smarca4 (SWI/SNF related, matrix associated, actin dependent regulator of chromatin, subfamily a, member 4): acts upstream of or within, IMP PMID:16192310
- Dicer1 (dicer 1, ribonuclease type III): acts upstream of or within, IMP (results in morphogenesis of epidermis) PMID:16682203
- Fgf10 (fibroblast growth factor 10): acts upstream of or within, IMP PMID:14530295

Further genes annotated to more specific terms (36):
Ctsl, Dlx3, Dsc1, Gsdma3, Smo, Trp63, Snai1, Tgfb2, Sostdc1, Pla2g10, Foxe1, Krt28, Fgf7, Igfbp5, Atp7a, Krt71, Fst, Gorab, Intu, Tmem79, Rhbdf2, Gli2, Shh, Ctnnb1, Notch1,
Foxq1, Krt25, Naglu, Ext1, Krt17, Lamc1, Krt27, Bcl2, Ngfr, Runx1, Runx3

Identifier: GO:0048730
Parent terms: is a morphogenesis of an epithelium; part of epidermis development
Child terms with annotated genes: hair follicle morphogenesis (40)
